# corrinoid adenosyltransferase activity

Organism: Xenopus tropicalis
Source: Gene Ontology annotations
Aspect: molecular function
Evidence codes: IBA biological aspect of ancestor; IEA electronic annotation

Catalysis of the reaction: 2 ATP + 2 corrinoid + reduced [electron-transfer flavoprotein] = 2 adenosylcorrinoid + 3 H+ + oxidized [electron-transfer flavoprotein] + 2 triphosphate. The corrinoid can be cob(II)yrinate a,c diamide, cob(II)inamide or cob(II)alamin.

Genes annotated directly (1):
- mmab (metabolism of cobalamin associated B): enables, IEA; IBA

Identifier: GO:0008817
Parent terms: is a transferase activity, transferring alkyl or aryl (other than methyl) groups
